PMC8438179-DataSheet2.xlsx-Nar Up NeuroCoV Vs IIH TcMeta-Unnamed 1
Homo sapiens, Enrichr library Rummagene signatures

Study: PMC8438179
Set type: gene sets mined from supplementary tables of open-access papers
Resource: https://rummagene.com/

Labelled up (64):
ACBD3 ALG13 ARID4B BIRC3 BRD2 BTG1 BTG2 CDKN2AIP CHIC2 CITED2 CLK4 CYLD DR1 DUSP1 EGR1 ETS1 EVI2A EZR GADD45B GBP1 GBP2 GBP3 GTF2B H1-2 IER2
IFI27 IFI27L1 IFI27L2 IL6ST IRF7 JUN JUNB KDM5A KPNA4 MAP1LC3B MAP1LC3B2 MAPRE2 MS4A1 NFKBIA NGRN NPC1 NR1D2 OASL ODC1 PAFAH1B1 PRDM2 PTBP2 RIOK3 SIK3 SOD2
SPAG9 SREK1 SRSF11 SRSF7 STAT1 STK17B TAF1D TNFAIP3 UBE2H UBR4 USP15 WDR26 WSB1 YTHDC1
